perinuclear region of cytoplasm
Candidozyma auris, Gene Ontology annotations

Cytoplasm situated near, or occurring around, the nucleus.

Identifier: GO:0048471
Parent terms: is a cellular anatomical structure; part of cytoplasm
Child terms with annotated genes: perinuclear endoplasmic reticulum (8)
Aspect: cellular component
Evidence codes: IEA electronic annotation

Genes annotated directly (2):
- B9J08_001138: located in, IEA
- ACT1 (actin): located in, IEA

Further genes annotated to more specific terms (8):
- B9J08_004182
- B9J08_002807
- ERG11 (sterol 14-demethylase)
- B9J08_003324
- B9J08_002819
- B9J08_001612
- B9J08_003612
- B9J08_005351
